# cytoskeleton organization (GO:0007010)

Organism: Drosophila melanogaster
Source: FlyEnrichr library GO Biological Process GeneRIF
Set type: genes linked to the term through PubMed papers that mention both

Genes (17):
ari-1 Atf3 cher cnn ct CYLD ICA69 kn mir-1 Nedd4 park pbl Rab2 rst Sac1 Sema1a vari
